# phosphatase binding

Organism: Aspergillus nidulans FGSC A4
Source: Gene Ontology annotations
Aspect: molecular function
Evidence codes: IBA biological aspect of ancestor

Binding to a phosphatase.

Genes annotated directly (1):
- cnaB (calcineurin regulatory subunit B): enables, IBA

Further genes annotated to more specific terms (3):
ANIA_01400, ANIA_02425, ANIA_05631

Identifier: GO:0019902
Parent terms: is a enzyme binding
Child terms with annotated genes: protein phosphatase binding (3)
